Gene set: Eosinophil:Undefined
Species: Homo sapiens
Database: Enrichr library CellMarker Augmented 2021
Set type: marker genes of a cell type
Resource: http://biocc.hrbmu.edu.cn/CellMarker/

Genes (30):
- ADGRE1 (adhesion G protein-coupled receptor E1)
- C3AR1 (complement C3a receptor 1)
- C5AR1 (complement C5a receptor 1)
- CCR1 (C-C motif chemokine receptor 1)
- CCR3 (C-C motif chemokine receptor 3)
- CD24 (CD24 molecule)
- CD244 (CD244 molecule)
- CD52 (CD52 molecule)
- CD53 (CD53 molecule)
- CD9 (CD9 molecule)
- CR1 (complement C3b/C4b receptor 1 (Knops blood group))
- CSF2RA (colony stimulating factor 2 receptor subunit alpha)
- CXCR3 (C-X-C motif chemokine receptor 3)
- FCER1A (Fc epsilon receptor Ia)
- FCER2 (Fc epsilon receptor II)
- FCGR1A (Fc gamma receptor Ia)
- FUT4 (fucosyltransferase 4)
- IL3RA (interleukin 3 receptor subunit alpha)
- IL5RA (interleukin 5 receptor subunit alpha)
- IL6R (interleukin 6 receptor)
- IL9R (interleukin 9 receptor)
- ITGA4 (integrin subunit alpha 4)
- LAIR1 (leukocyte associated immunoglobulin like receptor 1)
- LGALS9 (galectin 9)
- PTGDR2 (prostaglandin D2 receptor 2)
- PTPRC (protein tyrosine phosphatase receptor type C)
- S100A9 (S100 calcium binding protein A9)
- SIGLEC10 (sialic acid binding Ig like lectin 10)
- SIGLEC8 (sialic acid binding Ig like lectin 8)
- SPN (sialophorin)
